RNPC3 (Homo sapiens): relations recorded in curated interaction databases

RNPC3 interacts with ACTC1 (IntAct/BioGRID) [PMID 30021884]; APP (BioGRID) [PMID 21832049]; ARPC2 (BIND) [PMID 16096647]; CDK19 (BioGRID) [PMID 22939629]; CPSF1 (BioGRID) [PMID 22939629]; DDX39A (BioGRID) [PMID 32393512]; ECM1 (BioGRID) [PMID 33961781]; ESR2 (BioGRID) [PMID 29509190]; JMJD6 (IntAct/BioGRID) [PMID 28514442, 33961781]; MAGEB2 (BioGRID) [PMID 33961781]; NOLC1 (IntAct/BioGRID) [PMID 30021884]; P4HA1 (BioGRID) [PMID 33961781]; PDCD7 (BIND) [PMID 16096647]; PHF5A (BioGRID) [PMID 33961781]; PHKA1 (BioGRID) [PMID 33961781]; PRNP (IntAct/BioGRID) [PMID 18482256, 36543142]; PTBP3 (IntAct) [PMID 22575643]; PURG (BioGRID) [PMID 33961781]; RAD18 (BioGRID) [PMID 31076518]; RNU11 (BioGRID) [PMID 15146077]; RNU12 (BioGRID) [PMID 15146077]; RNU12-2P (BIND) [PMID 16096647]; RPS3A (BioGRID) [PMID 22939629]; SF3B1 (BioGRID) [PMID 35271311]; SF3B2 (BioGRID) [PMID 35271311].
RNPC3 interacts with SF3B3 (BioGRID) [PMID 35271311]; SF3B6 (BioGRID) [PMID 35271311]; SMAD2 (IntAct/BioGRID) [PMID 15231748]; SNRNP35 (IntAct/BioGRID) [PMID 28514442, 33961781]; SNRNP40 (BioGRID) [PMID 37689310]; SNRNP70 (BioGRID) [PMID 29802200]; SNRPB (BioGRID) [PMID 33961781, 35271311]; SNRPB2 (BioGRID) [PMID 33961781]; SNRPD2 (BioGRID) [PMID 35271311]; SNRPD3 (BioGRID) [PMID 33961781]; SNRPE (IntAct/BioGRID) [PMID 28514442, 33961781]; SNRPF (IntAct/BioGRID) [PMID 28514442, 33961781, 35271311]; SNRPG (BioGRID) [PMID 28514442, 33961781]; SNRPGP15 (IntAct) [PMID 28514442]; SNRPN (IntAct/BioGRID) [PMID 28514442, 33961781]; SNUPN (BioGRID) [PMID 35271311]; SRPK2 (BioGRID) [PMID 33961781]; SRSF6 (BioGRID) [PMID 33961781]; TIPARP (BioGRID) [PMID 35439318]; ZCRB1 (IntAct/BioGRID) [PMID 28514442, 33961781]; ZMAT5 (IntAct/BioGRID) [PMID 28514442, 33961781]; ZRSR2 (IntAct/BioGRID) [PMID 26186194, 28514442, 33961781].
RNPC3 is in a complex with DHX15 (CORUM) [PMID 15146077]; PDCD7 (CORUM) [PMID 15146077]; PRPF8 (CORUM) [PMID 15146077]; SF3B1 (CORUM) [PMID 15146077]; SF3B2 (CORUM) [PMID 15146077]; SF3B3 (CORUM) [PMID 15146077]; SF3B4 (CORUM) [PMID 15146077]; SF3B5 (CORUM) [PMID 15146077]; SF3B6 (CORUM) [PMID 15146077]; SNRNP25 (CORUM) [PMID 15146077]; SNRNP35 (CORUM) [PMID 15146077]; SNRNP48 (CORUM) [PMID 15146077]; SNRPB (CORUM) [PMID 15146077]; SNRPD1 (CORUM) [PMID 15146077]; SNRPD2 (CORUM) [PMID 15146077]; SNRPD3 (CORUM) [PMID 15146077]; SNRPE (CORUM) [PMID 15146077]; SNRPF (CORUM) [PMID 15146077]; SNRPG (CORUM) [PMID 15146077]; YBX1 (CORUM) [PMID 15146077]; ZCRB1 (CORUM) [PMID 15146077]; ZMAT5 (CORUM) [PMID 15146077]; ZRSR2 (CORUM) [PMID 15146077].